Organism: Caenorhabditis elegans
Source: WormEnrichr library Coexpression Predicted GO Biological Process 2018
Set type: genes predicted for the term from their co-expression with genes already linked to it

Genes (103):
- alg-2 (Protein argonaute-1)
- arf-1 (ADP-ribosylation factor 1-like 2)
- asd-1 (RRM domain-containing protein)
- ash-2 (B30.2/SPRY domain-containing protein;Set1/Ash2 histone methyltransferase complex subunit ash-2)
- atg-5 (Autophagy-related protein 5)
- brc-1 (Breast cancer type 1 susceptibility protein homolog;RING-type E3 ubiquitin transferase BRCA1)
- C56E6.2 (Ras-related protein Rab-21)
- cdc-14 (Tyrosine-protein phosphatase cdc-14)
- cdc-25.2 (M-phase inducer phosphatase;M-phase inducer phosphatase cdc-25.2)
- cdk-4 (Cyclin-dependent kinase 4 homolog)
- cdl-1 (Histone RNA hairpin-binding protein)
- cdt-1 (CDT1 Geminin-binding domain-containing protein)
- cec-4 (Chromo domain-containing protein cec-4)
- ceh-21 (Homeobox protein ceh-21)
- ceh-38 (Homeobox protein ceh-38;One cut domain family member)
- ceh-39 (Homeobox protein ceh-39)
- cfz-2 (Frizzled-2)
- chaf-1 (Chromatin assembly factor 1 subunit A dimerization domain-containing protein)
- cht-1 (putative endochitinase)
- cks-1 (Cyclin-dependent kinases regulatory subunit)
- cya-1 (G2/mitotic-specific cyclin-A1)
- cyb-1 (G2/mitotic-specific cyclin-B1)
- cyd-1 (G1/S-specific cyclin-D)
- cyk-4 (Rac GTPase-activating protein 1)
- dhhc-1 (Palmitoyltransferase)
- dpff-1 (Zinc finger protein dpff-1)
- dpy-27 (Chromosome condensation protein dpy-27)
- ekl-4 (DNA methyltransferase 1-associated protein 1)
- elof-1 (Transcription elongation factor 1 homolog)
- epc-1 (Enhancer of polycomb-like protein)
- epg-6 (Ectopic P granules protein 6)
- exc-4 (Chloride intracellular channel exc-4)
- eya-1 (Protein phosphatase eya-1)
- F54E7.9 (N-terminal methionine N(alpha)-acetyltransferase NatE)
- flh-3 (FLYWCH transcription factor 3)
- fox-1 (Sex determination protein fox-1)
- gei-4 (BZIP domain-containing protein)
- hcp-6 (Condensin-2 complex subunit hcp-6)
- hel-1 (Spliceosome RNA helicase DDX39B homolog)
- his-72 (Histone H3.3 type 2)
- hlh-2 (Helix-loop-helix protein hlh-2)
- hmg-1.1 (HMG box domain-containing protein)
- hmg-1.2 (High mobility group protein 1.2)
- hrpa-1 (Heterogeneous nuclear ribonucleoprotein A1)
- hst-6 (Heparan-sulfate 6-O-sulfotransferase)
- kle-2 (Condensin-2 complex subunit kle-2)
- knl-3 (Kinetochore NuLl)
- let-19 (Mediator of RNA polymerase II transcription subunit 13)
- let-418 (Protein let-418)
- let-607 (CREB-H transcription factor homolog let-607)
- lin-26 (Transcription factor lin-26)
- lin-37 (uncharacterized protein)
- lin-40 (DIOX_N domain-containing protein;ELM2 domain-containing protein)
- lin-53 (putative histone-binding protein lin-53)
- lin-54 (CRC domain-containing protein;Protein lin-54)
- lin-66 (GATA-type domain-containing protein)
- lsy-2 (Zinc finger protein lsy-2)
- mbk-2 (Dual specificity tyrosine-phosphorylation-regulated kinase mbk-2)
- mcm-7 (DNA replication licensing factor MCM7)
- mdt-18 (Mediator of RNA polymerase II transcription subunit 18)
- memb-1 (Golgi SNAP receptor complex member 2 homolog memb-1)
- mes-4 (Histone-lysine N-methyltransferase mes-4)
- mig-2 (Ras-related C3 botulinum toxin substrate 1;Signal recognition particle protein)
- mis-12 (uncharacterized protein)
- mix-1 (Mitotic chromosome and X-chromosome-associated protein mix-1)
- mog-3 (Pre-mRNA-splicing factor CWC25 homolog)
- mrg-1 (Mortality factor related protein 1)
- nfyb-1 (Nuclear transcription factor Y subunit nfyb-1)
- nrde-3 (Nuclear RNAi defective-3 protein)
- pap-1 (Poly(A) polymerase)
- pbrm-1 (Bromo domain-containing protein;HMG box domain-containing protein)
- pen-2 (Gamma-secretase subunit pen-2)
- pola-1 (DNA polymerase)
- rfc-3 (Replication factor C subunit 3)
- rnp-1 (RNA-binding protein rnp-1)
- rnp-2 (RRM domain-containing protein)
- rnp-7 (U1 small nuclear ribonucleoprotein 70 kDa)
- rsp-2 (putative splicing factor, arginine/serine-rich 2)
- rsp-3 (putative splicing factor, arginine/serine-rich 3)
- rsp-4 (putative splicing factor, arginine/serine-rich 4)
- rsp-6 (putative splicing factor, arginine/serine-rich 6)
- sam-4 (BLOC-1-related complex subunit 5)
- sdn-1 (Syndecan;putative syndecan)
- sex-1 (Steroid hormone receptor family member cnr14)
- sld-5 (DNA replication complex GINS protein SLD5;DNA replication complex GINS protein SLD5 C-terminal domain-containing protein)
- sms-2 (Phosphatidylcholine:ceramide cholinephosphotransferase 2)
- snfc-5 (SWI/SNF Subunit INI1 DNA binding domain-containing protein)
- spat-3 (E3 ubiquitin-protein ligase RING2 homolog spat-3)
- spr-3 (Suppressor of presenilin protein 3)
- sup-17 (Disintegrin and metalloproteinase domain-containing protein 10 homolog)
- swan-1 (WD_REPEATS_REGION domain-containing protein)
- swsn-1 (SANT domain-containing protein;SWI/SNF complex subunit SMARCC2;SWIRM-assoc_1 domain-containing protein)
- sys-1 (Beta-catenin homolog sys-1)
- taf-10 (Transcription initiation factor TFIID subunit 10)
- tam-1 (RING-type domain-containing protein)
- tba-1 (Tubulin alpha chain)
- top-1 (DNA topoisomerase 1)
- ubc-3 (UBC core domain-containing protein;UBIQUITIN_CONJUGAT_2 domain-containing protein)
- unc-37 (Transcription factor unc-37)
- unc-61 (Septin;Septin-type G domain-containing protein)
- unc-84 (Nuclear migration and anchoring protein unc-84)
- wrm-1 (Armadillo repeat-containing protein wrm-1)
- ztf-11 (Zinc finger protein ztf-11)

Gene list: Wnt signaling pathway, regulating spindle positioning (GO:0060069)
